GO term: translation
Species: Xenopus tropicalis
Database: Gene Ontology annotations
Description: The cellular metabolic process in which a protein is formed, using the sequence of a mature mRNA or circRNA molecule to specify the sequence of amino acids in a polypeptide chain. Translation is mediated by the ribosome, and begins with the formation of a ternary complex between aminoacylated initiator methionine tRNA, GTP, and initiation factor 2, which subsequently associates with the small subunit of the ribosome and an mRNA or circRNA. Translation ends with the release of a polypeptide chain from the ribosome.
Identifier: GO:0006412
Synonyms: protein translation
Parent terms: is a macromolecule biosynthetic process; is a protein metabolic process; part of protein biosynthetic process
Child terms with annotated genes: cytoplasmic translation (66); translational initiation (44); translational elongation (35); translational termination (8); tRNA aminoacylation for protein translation (41); mitochondrial translation (33); maintenance of translational fidelity (1)
Aspect: biological process
Evidence codes: IBA biological aspect of ancestor; IEA electronic annotation; ISS sequence or structural similarity

Genes annotated directly (1):
- mrpl51 (mitochondrial ribosomal protein L51): acts upstream of or within, ISS

Genes annotated directly: acts upstream of or within, IEA | involved in, IBA (22):
mrps14 rpl3 rps2 mrps12 rpl11 rps27l mrpl12 rps14 rps3a mrps11 rps27 rps4x mrpl24 mrrf rpl3l rpl10 rpl12 rps5 mrpl11 mrpl22 mrps7 rps23

Genes annotated directly: acts upstream of or within, IEA (105):
- qars1 (glutaminyl-tRNA synthetase 1)
- mrpl23 (mitochondrial ribosomal protein L23)
- rps18 (ribosomal protein S18)
- rps17 (ribosomal protein S17)
- mrpl33 (mitochondrial ribosomal protein L33)
- mrps21 (mitochondrial ribosomal protein S21)
- rps29 (ribosomal protein S29)
- rpl27a (ribosomal protein L27a)
- rps6 (ribosomal protein S6)
- rpl18 (ribosomal protein L18)
- abce1 (ATP binding cassette subfamily E member 1)
- rps12 (ribosomal protein S12)
- mrpl27 (mitochondrial ribosomal protein L27)
- mrpl35 (mitochondrial ribosomal protein L35)
- rpl23a (ribosomal protein L23a)
- fau (Finkel-Biskis-Reilly murine sarcoma virus (FBR-MuSV) ubiquitously expressed)
- mrpl34 (mitochondrial ribosomal protein L34)
- rps19 (ribosomal protein S19)
- mrpl49 (mitochondrial ribosomal protein L49)
- mrpl32 (mitochondrial ribosomal protein L32)
- rpl14 (ribosomal protein L14)
- rps24 (ribosomal protein S24)
- rpl8 (ribosomal protein L8)
- mrpl16 (mitochondrial ribosomal protein L16)
- mrpl18 (mitochondrial ribosomal protein L18)
- mtrf1 (mitochondrial translational release factor 1)
- rps15a (ribosomal protein S15a)
- rpl9 (ribosomal protein L9)
- mrps30 (mitochondrial ribosomal protein S30)
- mrpl4 (mitochondrial ribosomal protein L4)
- mrps9 (mitochondrial ribosomal protein S9)
- rpl34 (ribosomal protein L34)
- mrps17 (mitochondrial ribosomal protein S17)
- rps11 (ribosomal protein S11)
- rpsa (ribosomal protein SA)
- rpl35 (ribosomal protein L35)
- rpl31 (ribosomal protein L31)
- uba52 (ubiquitin A-52 residue ribosomal protein fusion product 1)
- rpl19 (ribosomal protein L19)
- rpl4 (ribosomal protein L4)
- rpl27 (ribosomal protein L27)
- rps27a (ribosomal protein S27a)
- rpl36 (ribosomal protein L36)
- rps9 (ribosomal protein S9)
- eprs1 (glutamyl-prolyl-tRNA synthetase 1)
- mrps6 (mitochondrial ribosomal protein S6)
- eif1ax (eukaryotic translation initiation factor 1A X-linked)
- mrps10 (mitochondrial ribosomal protein S10)
- mrpl17 (mitochondrial ribosomal protein L17)
- mrpl47 (mitochondrial ribosomal protein L47)
- rpl39 (ribosomal protein L39)
- eef1g (eukaryotic translation elongation factor 1 gamma)
- mrps2l (28S ribosomal protein S2, mitochondrial-like)
- mrps18c (mitochondrial ribosomal protein S18C)
- rpl23 (ribosomal protein L23)
- rpl22l1 (ribosomal protein L22 like 1)
- rps3 (ribosomal protein S3)
- rpl29 (ribosomal protein L29)
- mrpl9 (mitochondrial ribosomal protein L9)
- mrpl30 (mitochondrial ribosomal protein L30)
- mrps23 (mitochondrial ribosomal protein S23)
- mrps18b (mitochondrial ribosomal protein S18B)
- rps16 (ribosomal protein S16)
- rpl10a (ribosomal protein L10a)
- rpl22 (ribosomal protein L22)
- mrpl3 (mitochondrial ribosomal protein L3)
- rpl36a (ribosomal protein L36a)
- mrpl15 (mitochondrial ribosomal protein L15)
- rpl38 (ribosomal protein L38)
- rpl32 (ribosomal protein L32)
- mrpl2 (mitochondrial ribosomal protein L2)
- mrpl19 (mitochondrial ribosomal protein L19)
- nars1 (asparaginyl-tRNA synthetase 1)
- rpl13a (ribosomal protein L13a)
- rpl6 (ribosomal protein L6)
- mettl17 (methyltransferase like 17)
- qrsl1 (QRSL1, glutaminyl-tRNA amidotransferase subunit A)
- rpl15 (ribosomal protein L15)
- rpl5 (ribosomal protein L5)
- rps26 (ribosomal protein S26)
- rps28 (ribosomal protein S28)
- mrps16 (mitochondrial ribosomal protein S16)
- rps21 (ribosomal protein S21)
- rpl17 (ribosomal protein L17)
- rbm6 (RNA binding motif protein 6)
- rpl37a (ribosomal protein L37a)
- mrpl20 (mitochondrial ribosomal protein L20)
- rpl35a (ribosomal protein L35a)
- mrpl37 (mitochondrial ribosomal protein L37)
- rpl21 (ribosomal protein L21)
- rplp2l (60s acidic ribosomal protein p2 like)
- mrpl14 (mitochondrial ribosomal protein L14)
- mrps18a (mitochondrial ribosomal protein S18A)
- rpl26l1 (ribosomal protein L26 like 1)
- rpl28 (ribosomal protein L28)
- rps15 (ribosomal protein S15)
- rpl18a (ribosomal protein L18a)
- mrps5 (mitochondrial ribosomal protein S5)
- rpl13 (ribosomal protein L13)
- mrps15 (mitochondrial ribosomal protein S15)
- rps7 (ribosomal protein S7)
- mrpl13 (mitochondrial ribosomal protein L13)
- rps8 (ribosomal protein S8)
- rpl37 (ribosomal protein L37)
- rps13 (ribosomal protein S13)

Genes annotated directly: involved in, IBA (12):
- 42sp50 (Elongation factor 1 alpha)
- eef1a1 (eukaryotic translation elongation factor 1 alpha 1)
- eef1a1o (eukaryotic translation elongation factor 1 alpha 1, oocyte form)
- eef1a2 (eukaryotic translation elongation factor 1 alpha 2)
- gspt1 (G1 to S phase transition 1)
- hbs1l (HBS1 like translational GTPase)
- mrpl10 (mitochondrial ribosomal protein L10)
- mrpl41 (mitochondrial ribosomal protein L41)
- mrpl52 (mitochondrial ribosomal protein L52)
- mrpl55 (mitochondrial ribosomal protein L55)
- rars1 (arginyl-tRNA synthetase 1)
- srbd1 (S1 RNA binding domain 1)

Further genes annotated to more specific terms (128):
- aars1 (alanyl-tRNA synthetase 1)
- aars2 (alanyl-tRNA synthetase 2, mitochondrial)
- aarsd1 (alanyl-tRNA synthetase domain containing 1)
- cars1 (cysteinyl-tRNA synthetase 1)
- cars2 (cysteinyl-tRNA synthetase 2, mitochondrial)
- cdr2l (cerebellar degeneration-related protein 2-like)
- chchd1 (coiled-coil-helix-coiled-coil-helix domain containing 1)
- dalrd3 (DALR anticodon binding domain containing 3)
- dars1 (aspartyl-tRNA synthetase 1)
- dars2 (aspartyl-tRNA synthetase 2, mitochondrial)
- denr (density-regulated protein)
- dhx29 (DEAH-box helicase 29)
- drg1 (developmentally regulated GTP binding protein 1)
- drg2 (developmentally regulated GTP binding protein 2)
- ears2 (glutamyl-tRNA synthetase 2, mitochondrial)
- eef1b2 (eukaryotic translation elongation factor 1 beta 2)
- eef1d (eukaryotic translation elongation factor 1 delta (guanine nucleotide exchange protein))
- eef2 (eukaryotic translation elongation factor 2, gene 1)
- eef2.2 (eukaryotic translation elongation factor 2, gene 2)
- eefsec (eukaryotic elongation factor, selenocysteine-tRNA-specific)
- eif1 (eukaryotic translation initiation factor 1)
- eif1ad (eukaryotic translation initiation factor 1A domain containing)
- eif1b (eukaryotic translation initiation factor 1B)
- eif2a (eukaryotic translation initiation factor 2A)
- eif2b1 (eukaryotic translation initiation factor 2B subunit alpha)
- eif2b2 (eukaryotic translation initiation factor 2B subunit beta)
- eif2b3 (eukaryotic translation initiation factor 2B subunit gamma)
- eif2b4 (eukaryotic translation initiation factor 2B subunit delta)
- eif2d (eukaryotic translation initiation factor 2D)
- eif2s1 (eukaryotic translation initiation factor 2 subunit alpha)
- eif2s2 (eukaryotic translation initiation factor 2 subunit beta)
- eif2s3 (eukaryotic translation initiation factor 2 subunit gamma)
- eif3a (eukaryotic translation initiation factor 3 subunit A)
- eif3b (eukaryotic translation initiation factor 3 subunit B)
- eif3c (eukaryotic translation initiation factor 3 subunit C)
- eif3d (eukaryotic translation initiation factor 3 subunit D)
- eif3e (eukaryotic translation initiation factor 3 subunit E)
- eif3f (eukaryotic translation initiation factor 3 subunit F)
- eif3g (eukaryotic translation initiation factor 3 subunit G)
- eif3h (eukaryotic translation initiation factor 3 subunit H)
- eif3i (eukaryotic translation initiation factor 3 subunit I)
- eif3j (eukaryotic translation initiation factor 3 subunit J)
- eif3k (eukaryotic translation initiation factor 3 subunit K)
- eif3l (eukaryotic translation initiation factor 3 subunit L)
- eif3m (eukaryotic translation initiation factor 3 subunit M)
- eif4e (eukaryotic translation initiation factor 4E)
- eif4e1b (eukaryotic translation initiation factor 4E family member 1B)
- eif4e2 (eukaryotic translation initiation factor 4E family member 2)
- eif4e3 (eukaryotic translation initiation factor 4E family member 3)
- eif4g1 (eukaryotic translation initiation factor 4 gamma, 1)
- eif4g2 (eukaryotic translation initiation factor 4 gamma, 2)
- eif4g3 (eukaryotic translation initiation factor 4 gamma, 3)
- eif5 (eukaryotic translation initiation factor 5)
- eif5a2 (eukaryotic translation initiation factor 5A)
- eif5b (eukaryotic translation initiation factor 5B)
- eif6 (eukaryotic translation initiation factor 6)
- etf1 (eukaryotic translation termination factor 1)
- fars2 (phenylalanyl-tRNA synthetase 2, mitochondrial)
- farsa (phenylalanyl-tRNA synthetase subunit alpha)
- farsb (phenylalanyl-tRNA synthetase subunit beta)
- ftsj1 (FtsJ RNA methyltransferase homolog 1)
- gars1 (glycyl-tRNA synthetase 1)
- gatb (glutamyl-tRNA(Gln) amidotransferase, subunit B)
- gatc (glutamyl-tRNA(Gln) amidotransferase, subunit C)
- gfm1 (G elongation factor, mitochondrial 1)
- gfm2 (G elongation factor, mitochondrial 2)
- gtpbp1 (GTP binding protein 1)
- gtpbp2 (GTP binding protein 2)
- hars1 (histidyl-tRNA synthetase 1)
- hars2 (histidyl-tRNA synthetase 2)
- hemk1 (HemK methyltransferase family member 1)
- iars1 (isoleucyl-tRNA synthetase 1)
- iars2 (isoleucyl-tRNA synthetase 2, mitochondrial)
- kars1 (lysyl-tRNA synthetase 1)
- klhdc10 (kelch domain containing 10)
- lars1 (leucyl-tRNA synthetase 1)
- lars2 (leucyl-tRNA synthetase 2)
- LOC100491668 (eukaryotic translation initiation factor 2 subunit 1)
- lrrc47 (leucine rich repeat containing 47)
- ltn1 (listerin E3 ubiquitin protein ligase 1)
- mars1 (methionyl-tRNA synthetase 1)
- mars2 (methionyl-tRNA synthetase 2, mitochondrial)
- mcts1 (malignant T-cell amplified sequence 1)
- MGC89871
- mrpl43 (mitochondrial ribosomal protein L43)
- mrpl45 (mitochondrial ribosomal protein L45)
- mrpl58 (mitochondrial ribosomal protein L58)
- mrps35 (mitochondrial ribosomal protein S35)
- mtif2 (mitochondrial translational initiation factor 2)
- mtif3 (mitochondrial translational initiation factor 3)
- mtrf1l (mitochondrial translational release factor 1 like)
- mtrfr (mitochondrial translation release factor in rescue)
- nars2 (asparaginyl-tRNA synthetase 2, mitochondrial)
- nemf (nuclear export mediator factor)
- pars2 (prolyl-tRNA synthetase 2, mitochondria)
- pelo (pelota homolog)
- ptcd3 (pentatricopeptide repeat domain 3)
- rack1 (receptor for activated C kinase 1)
- rars2 (arginyl-tRNA synthetase 2, mitochondrial)
- rnf25 (ring finger protein 25)
- rpl24 (ribosomal protein L24)
- rplp0 (ribosomal protein, large, P0)
- rplp1 (ribosomal protein, large, P1)
- rplp2 (ribosomal protein lateral stalk subunit P2)
- rwdd1 (RWD domain containing 1)
- sars1 (seryl-tRNA synthetase 1)
- sars2 (seryl-tRNA synthetase 2, mitochondrial)
- saysd1 (SAYSVFN motif domain containing 1)
- secisbp2 (SECIS binding protein 2)
- secisbp2l (SECIS binding protein 2-like)
- sepsecs (Sep (O-phosphoserine) tRNA:Sec (selenocysteine) tRNA synthase)
- skic8 (SKI8 subunit of superkiller complex)
- tars1 (threonyl-tRNA synthetase 1)
- tars2 (threonyl-tRNA synthetase 2, mitochondrial)
- tars3 (threonyl-tRNA synthetase 3)
- trip4 (thyroid hormone receptor interactor 4)
- trnau1ap (tRNA selenocysteine 1 associated protein 1)
- tsfm (Ts translation elongation factor, mitochondrial)
- tufm (Tu translation elongation factor, mitochondrial)
- usp10 (ubiquitin specific peptidase 10)
- vars1 (valyl-tRNA synthetase 1)
- vars2 (valyl-tRNA synthetase 2, mitochondrial)
- wars1 (tryptophanyl-tRNA synthetase 1)
- wars2 (tryptophanyl tRNA synthetase 2, mitochondrial)
- yars1 (tyrosyl-tRNA synthetase 1)
- yars2 (tyrosyl-tRNA synthetase 2)
- zc3h15 (zinc finger CCCH-type containing 15)
- znf598 (zinc finger protein 598)
